# Absent Notochord MP:0000932

Organism: Mus musculus
Source: Enrichr library MGI Mammalian Phenotype Level 4 2024
Set type: genes associated with a phenotype
Resource: http://www.informatics.jax.org/

Genes (17):
Afdn Amn Chrd Cripto Csk Fn1 Foxa2 Foxh1 Kat2a Lefty2 Nodal Pxn Rbl2 Shh Smad2 T THUMPD3-AS1
